Organism: Drosophila melanogaster
Source: FlyEnrichr library GO Biological Process GeneRIF Predicted zscore
Set type: genes predicted for the term from their co-expression with genes already linked to it

Genes (18):
ADD1, asp, Blm, Chro, CoRest, elg1, Ino80, Klp67A, mu2, nito, Nup358, polo, polybromo, rig, Sas-4, Top2, Tudor-SN, woc

Gene set: synaptonemal complex assembly (GO:0007130)
